Gene set: MP0002106 abnormal muscle physiology
Species: Mus musculus
Database: Enrichr library MGI Mammalian Phenotype Level 3
Set type: genes associated with a phenotype

Genes (670):
Chrm2, Adra1b, Actc1, Col15a1, Adam17, Syne1, Smad6, Smad5, Ryr2, Acadm, Bax, Ube4b, Kcnj2, Chrm3, Mtor, Vdac3, Smn1, Mef2d, Txnip, Agtr2, Ehhadh, FSQ, Acta2, Pmp22, Spp1,
Twist2, Thra, NMF347, Gna12, Hrtfm2, mt-Co1, NMF391, Mef2c, Dhcr7, Fkbp1b, Chrm4, Ece1, Chn2, Cx3cr1, Kcnmb1, Lpin1, Grk2, Hspe1-rs1, NMF31, Jarid2, Ptgs2, Myoz2, Adipoq, Zmpste24, Sptbn4,
Nos1, Ppt1, Myh1, Pten, Cacna2d1, NUR16, Obscn, Pfkm, Nid1, Gfap, Abca1, Slc6a3, Pex7, NMF242, Nrp2, Bnip3l, Htr1b, Hspg2, Scn8a, Dync1h1, Trim63, Hcn4, Clcn1, Trim32, Atrn,
Atp1b1, Comp, Cry1, Lpl, Pln, Olig2, Lamc1, Slc12a6, Ckm, Fabp3, Pvalb, Itgb1, Sgcg, Mdm2, Myl2, Ryr1, Snap25, Kcna1, Fgfr1, Nbea, Cebpb, Igf2, Sgcb, Stmn1, Mmp2,
Atp2b1, Col19a1, Nos3, Adrb1, Popdc1, Prkaa1, Casq1, Dock3, Myoz1, Prkci, Ifrd1, Hspb2, Sorl1, Hoxa1, Kras, Adcy6, Ccr10, Fkrp, Cav3, Rela, Psen1, Ryr3, Glra1, Cyp2j5, Brca1,
Avpr1a, Ptch1, Gnas, mt-Rnr2, Plce1, Grm1, Myh11, Nol3, Pdha1, Arx, Tph1, Clu, Ca3, Grk5, Shc1, Hrtfm7, Myh6, Gipc1, Cntnap1, Ivns1abp, Cdkn1b, Afg3l2, Kifap3, Slc34a1, Reln,
Slc6a9, Ager, Usp14, Cit, Neu1, Cyp19a1, Adra1d, Pdpk1, Bsn, Il18, Pex13, Trex1, Htra2, Ptgs1, Npr1, Mtmr14, Atp6ap2, Cmn3, Rce1, Stat1, Rnf5, Pold1, Apoe, Plod1, Esr2,
Atp2a3, Tgfb1, Ly6e, Icam1, Glrx3, Cntf, Fbn2, Nox1, Erbb4, Arsb, Des, Sgce, Ppp1r3a, Pdcd1, Trim54, Foxp1, Timp3, Kcnj6, Acadvl, Klk1b1, Ccn3, Inpp4a, Kcna3, Trpc6, Il6,
Plat, Epm2a, Hoxc10, Jph1, Mcoln1, Sod2, Ddah1, Tnks, Cdh2, Col14a1, P2ry14, Scyl1, Atcay, Fxn, Kdm3a, Hmox1, Sco2, Cacnb1, Hand1, Mreg, Atg5, Cpt1c, Crk, Grid2, Kcnn4,
Adra1a, Fbln5, Bag3, NMF418, Rtn2, Tlr3, Pts, Drd1, Pax7, Arhgef12, Hmx2, Ndufs4, Dnajc5, Bcar1, Nkx2-5, Fgf6, Aplnr, Mstn, Rps6kb1, Mbnl1, Bex1, Mog, Zic1, Trdn, Dgcr8,
Hoxc8, Mir208a, Igh-J, Sfrp2, Fkbp1a, Neb, Irag1, Ptprv, Ngfr, Efna1, Gata4, Hexim1, Htr2b, Vps54, Ntf3, Cd44, Chkb, Actg1, Map3k1, Mafg, Itga7, Pik3ca, Rxra, Xirp1, Eng,
Hmx3, Col13a1, Bcl9, Ache, Aifm1, Fgfr2, Sox2, Hprt1, Itgb3, Erbb2, Mir206, Bnip3, Col6a1, Pax3, Nrtn, Pdlim3, Ltn1, Casp8, Acacb, Slc18a3, Pex5, Anxa6, Gab1, Plec, Nr1h2,
Cox10, Col1a2, Myh10, Pdc, NMF356, Hdac1, Pcmt1, Chrd, Kit, Myl7, Gja5, Atp1a1, Cbs, Slc2a4, Trpc4, Txnrd2, Gars1, Dnaja3, Calcrl, Dysf, Ndn, Dag1, Sulf1, Mir145a, Fig4,
Glrb, Ppara, Trak1, H19, Ttpa, Terc, Cacna1a, Rora, Ptpn11, Olr1, Rrad, Gan, Atxn7, Ankrd1, Fgf2, XLCH, Atp2a2, Ep300, Xirp2, Lama2, Slc7a10, Cyp11a1, Srl, Ercc6, Arhgap1,
Kcna5, Slc6a6, Sync, Gpsm1, Vegfa, Atp2b4, Ptger2, Relb, OSTES, Tgfbr3, Mylk2, Psap, Asic2, Smtn, Syt7, Hoxb2, Ppp1r13l, Parl, Speg, Gys2, Cdk2, Prkg1, Tlr4, Hccs, Nhlrc1,
Cav1, Gucy1a1, Hdac3, Csrp2, Cacnb4, Prkca, SKIMP, Cstb, Cnp, Smad7, Kcnv1, Tfam, Atp7b, Vcp, S100a1, Fxyd1, Hbegf, Bgn, Cpe, Sln, Dnm1l, Ppargc1b, Il10, Stk11, Myo5a,
Kcnh2, NAD, Ttn, Gna11, Myod1, Itpr1, Npr2, Cth, Dst, Hrtfm6, Efhc1, Scx, Naca, Nrg1, uns, Csrp3, Plau, Dmd, Dlg1, Hmox2, Nedd4l, H2-Ab1, Npas4, Fmod, Atp1a2,
Sod1, Abca5, Gad2, Musk, Crem, Mmp9, Hadhb, Idua, Tbx20, Sypl2, Mcm2, Pomt1, Btc, Myf5, P2rx4, Abl1, Hand2, Slc8a1, Chat, Entpd1, Scn4a, Cacna2d2, Tmod1, Smtnl1, Rnu2-10,
Prnp, Rxrg, Arrb1, Ccl2, Egln2, Fbn1, Mterf2, Lims1, Acta1, Trp53, Prkcq, Irs2, Calr, Cav2, Uts2r, Kcnc2, NUR33, Dtna, Rictor, Fgf9, Tcap, Mylk, Bid, Pnpla2, Mapk9,
Plod3, Aldh5a1, Myh4, Fbxo32, E2f1, Pla2g10, Chrm5, Cacng1, Rrm2b, Wnt10b, Ace2, Ldb3, Lgals1, Nox4, Socs1, Npy1r, Rapsn, Pecam1, Mapk14, Adarb1, Jup, Cmn2, Cxadr, Corin, NMF67,
Gaa, Mapkapk2, Slc27a1, Scn5a, Tfap2b, Lmna, Apex1, Plaur, Gja1, Klf5, Ighmbp2, NMF161, Agrn, Kcnc1, Zeb1, Hnf1a, Tnfrsf1a, Acvrl1, Supv3l1, Abcc9, Zdhhc13, Igf1r, Lipe, Rbp4, Chd2,
Apln, Cacna1h, Sox15, Cebpa, Cd36, Ptk2b, Slc6a5, Cacna1s, Hey2, Lims2, Tbce, Ppp1r3c, Vav3, Irx4, Hydin, Hopx, Atp2a1, Casq2, Maml1, CMY2, Gucy1b1, Slc7a7, Cacnb3, Hsd11b2, Abcg5,
Ltbp4, Notch3, Rbl1, Bach1, Bace1, Gnb5, Actn3, Slc32a1, Prkar1a, Mir143, Ier3, Nfatc2, Sh3bp2, Plrg1, Chrng, Ewsr1, Fabp4, Lamp2, Ppargc1a, Cd86, Hrtfm5, Rbpj, Galc, Cltrn, Htr2c,
Hdac2, Hrtfm4, Prkaa2, Pla2g6, Mbnl2, Sgcd, Pomgnt1, Vim, Mir133a-1, Vcl, Gys1, Mybpc3, Ptprm, Inpp5k, Pask, Ate1, Ercc3, Jsrp1, Gne, Mycn, Lama4, Tnnt2, Bmpr1a, Als2, Slc25a4,
Sirt7, Egln1, Nos2, Runx3, Ywhaq, Cbl, Nfatc3, pma, Irs1, Cdkn1a, Prkd1, Cmn1, Ercc1, Akt2, Ky, Hexb, Ramp1, Asph, Bin1, Foxj3, Gja4, NUR15, Slc6a4, Ednrb, Myl1,
Mterf3, Srf, Pik3cg, Rptor, Kif1b, Dock1, Mgrn1, Trim55, Wasf1, Ptrh2, Cryab, Sgca, Adra2b, Hif1a, Bub1b, Thrb, Tmem38a, Trim72, Dnm2, Fgf16, Pik3r1, Pde4d, Capn3, Ncf1, Hnf1b,
Kcnma1, Ret, Cert1, Jund, CMY1, Actb, Gjc1, Mtm1, Raf1, Mapk8, Ppt2, Bub3, Foxk1, Dmpk, Lepr, Chrne, Slc4a1, Large1, Ncoa6, Rb1
